Organism: Homo sapiens
Source: CellMarker 2.0
Tissue: Neocortex
Condition: normal

Marker genes (1):
- SOX2 (SRY-box transcription factor 2): experiment (PMID 34616070)

Cell type: Radial glial cell, Neocortex
Cell Ontology: CL:0000681
Papers: An atlas of cortical arealization identifies dynamic molecular signatures. Nature 2021 (PMID 34616070)
